# abnormal cerebellum hemisphere lobule morphology

Organism: Mus musculus
Source: Mouse Genome Informatics, Mammalian Phenotype annotations of single-gene genotypes

any structural anomaly of the region of a cerebellar lobule that resides in either of the lateral sections of the cerebellum outside the vermis; in mammals, the vermis portion of the cerebellum has a foliation pattern along the AP axis that is distinct from the lateral cerebellar hemispheres; distinct species specific differences in hemisphere lobulation occurs among mammals, with greatest complexity in primates

Genes whose perturbation gives this phenotype (2):
- Chd7 (chromodomain helicase DNA binding protein 7): Chd7<Gt(XK403)Byg>/Chd7<+> PMID:29168327
- En2 (engrailed 2): En2<tm5.1Alj>/En2<tm5.1Alj> PMID:20081196

Further genes annotated to more specific terms (1):
Rogdi

Identifier: MP:0009963
Parent terms: is a abnormal cerebellar hemisphere morphology; is a abnormal cerebellum lobule morphology
Child terms with annotated genes: abnormal paramedian lobule morphology (1); abnormal lobule simplex morphology (2)
